# Hepatitis, Toxic

Organism: Homo sapiens
Source: DisGeNET, curated associations
Class: Injury or Poisoning

Associated genes (404):
CA3, ABCB1, NAT2, ACTB, ACTN4, ADAM8, AGT, AHR, ALB, ALDH9A1, ALDOB, AMBP, ANXA2, ANXA6, APOA1, APOE, APOH, ARG1, ARNT, BAX, BDH1, BDKRB2, BLVRB, BTD, SERPING1,
C3, CANX, CAT, SERPINA6, CDC25B, CDS1, CHRM3, CKB, CLU, ABCC2, COL3A1, CP, CPS1, CRP, CSF3, CTNNB1, CTSE, CYP1A2, CYP2A6, CYP2B6, CYP2C19, CYP2C9, CYP2E1, CYP3A4, CYP8B1,
DBT, DDB1, GADD45A, DHFR, DLAT, DSC2, E2F1, ECHS1, EIF4EBP2, CELA1, ENO1, EPHX1, ERN1, F3, ACSL1, FASN, FGA, FLT1, FMO3, NR5A2, GC, GDI1, GCLC, GCLM, GOT1,
GPD1, GRK4, GPT, CXCL1, GSN, GSR, GSTA4, GSTM1, GSTM2, GSTM3, GSTM4, GSTP1, GSTT1, HADHA, CFH, HLA-A, HLA-B, HLA-DQB1, HLA-DRB1, HMGB1, HMOX1, HPD, HPX, HRH2, HSPA5,
IFNA2, IFNG, IGF1, IL1A, IL1B, IL4, IL6, IL11, IL17A, IL18, CXCL10, IRAK1, ITPR1, JUND, KNG1, KRT8, KRT18, LBP, LCN2, LGALS3, FADS1, LTF, MAT1A, DNAJB9, MDH1,
ME1, MAP3K5, MMP2, MMP9, ABCC1, MST1, MST1R, MTHFR, NDUFS3, NFE2L2, NME2, NOTCH1, PNP, OGDH, P4HB, PAH, PC, PCOLCE, PCYT1A, PDK4, PGM1, PLAT, PLG, PLS3, POLG,
POLR2G, PON1, PPARA, MED1, PRKCD, PRKDC, PTGS2, PYGL, PZP, RASA1, RBP1, S100A11, CCL2, SHC1, SLPI, SOD1, SOD2, SOD3, SORD, SORL1, SPP1, SRP72, SULT1E1, SULT2B1, SUOX,
TALDO1, TBXA2R, TF, NR2F2, TGFBR1, TLR5, TNF, CCT3, TTR, COL14A1, VEGFA, VIM, VWF, TUBA1A, IL1R2, REEP5, USP5, ACOX3, TAGLN2, NR0B2, PEX11A, GGH, NR1I2, WASL, SELENBP1,
F2RL3, RGN, AIFM1, FCMR, LRAT, NREP, ADIPOQ, SLC22A8, FADS2, GSTO1, ATG5, GDA, EDEM1, PUM1, PAN2, XYLB, NR1I3, NR1H4, ABI1, NR1H3, ACTR3, AASS, BPNT1, TUBB4B, CAP1,
PDLIM5, PNRC1, IMMT, RIPK3, PARK7, CCT5, GANAB, BRD4, PANX1, HACL1, SLC13A4, HAVCR1, EIF2AK1, ERLEC1, CFAP20, NOX4, IL22, TMED7, LAP3, HAO2, ATP6V1D, DHRS7, SPIN2A, UGT1A9, OCIAD1,
TMEM38B, ECHDC1, DNAJC12, MCCC1, COQ9, SENP2, TCTN1, UBA5, UNC93B1, MAP1LC3B, SESN2, SLC10A7, TMEM164, TMEM117, DGAT2, ATOH8, CADPS2, SNX18, RDH13, SGF29, SLC25A29, MTPN, CCDC80, NFXL1, ALDH1L2,
PPTC7, ZDHHC23, PTF1A, H19, MALAT1, MIRLET7B, MIRLET7C, MIRLET7D, MIRLET7G, MIRLET7I, MIR100, MIR107, MIR10A, MIR10B, MIR1-1, MIR122, MIR125B1, MIR125B2, MIR130A, MIR130B, MIR132, MIR141, MIR142, MIR143, MIR148A,
MIR149, MIR150, MIR152, MIR17, MIR18A, MIR181C, MIR188, MIR191, MIR192, MIR193A, MIR194-1, MIR19A, MIR200C, MIR21, MIR210, MIR217, MIR218-1, MIR22, MIR221, MIR222, MIR23A, MIR23B, MIR27B, MIR29B2, MIR29C,
MIR301A, MIR30A, MIR30B, MIR320A, MIR34A, MIR34C, MIR93, MIR99A, SULT1C3, MIR328, MIR335, MIR337, MIR338, MIR342, MIR345, MIR367, MIR361, MIR378A, MIR423, MIR362, MIR452, MIR410, MIR193B, MIR497, MIR499A,
MIR503, MIR505, MIR483, MIR484, MIR455, MIR33B, MIR421, MIR532, MIR574, MIR589, MIR592, MIR625, MIR627, MIR629, MIR651, MIR660, CCR2, MIR766, MIR744, MIR877, MIR885, MIR1468, MIR1246, MIR1247, MIR1249,
MIR1307, MIR1306, MIR1285-1, MIR1291, MIR1260A, MIR1304, MIR1290, MIR1303, MIR764, MIR378C, MIR1260B, MIR3615, MIR4448, MIR4507, MIR151B, MIR4516, MIR378I, MIR3591, MIR4492, MIR1343, MIR5588, MIR5196, MIR6815, MIR6852, MIR7704,
MIR4433B, MIR7977, MIR1273H, MIR6741

UMLS: C0019193
